Doratifera vulnerans: curated Gene Ontology annotations
Source: UniProt-GOA
Evidence codes: EXP inferred from experiment

extracellular region (cellular component, GO:0005576)
- P0DUS3 (Z-limacoditoxin(1)-Dv4): located in, EXP PMID:33893140
- P0DUT1 (U-limacoditoxin(7)-Dv63): located in, EXP PMID:33893140
- P0DUT5 (U-limacoditoxin(14)-Dv74): located in, EXP PMID:33893140
- P0DUS8 (U-limacoditoxin(3)-Dv32a): located in, EXP PMID:33893140
- P0DUS6 (DELTA-limacoditoxin(2)-Dv12): located in, EXP PMID:33893140
- P0DUT6 (U-limacoditoxin(59)-Dv128): located in, EXP PMID:33893140
- P0DUS4 (U-limacoditoxin(1)-Dv5): located in, EXP PMID:33893140
- P0DUS9 (U-limacoditoxin(3)-Dv33): located in, EXP PMID:33893140
- P0DUT2 (U-limacoditoxin(8)-Dv66): located in, EXP PMID:33893140
- P0DUT0 (U-limacoditoxin(6)-Dv61): located in, EXP PMID:33893140
- P0DUS5 (DELTA-limacoditoxin(2)-Dv11): located in, EXP PMID:33893140
- P0DUT3 (U-limacoditoxin(12)-Dv72): located in, EXP PMID:33893140
- P0DUS7 (U-limacoditoxin(3)-Dv21): located in, EXP PMID:33893140
- P0DUS2 (Z-limacoditoxin(1)-Dv1): located in, EXP PMID:33893140
- P0DUT4 (U-limacoditoxin(13)-Dv73): located in, EXP PMID:33893140
